Term: skin
Species: Homo sapiens
Database: TISSUES (Jensen lab), knowledge channel; confidence from 1 to 5
Description: The integument of an animal (as a fur-bearing mammal or a bird) separated from the body usually with its hair or feathers.
Identifier: BTO:0001253
Parent terms: is a integument
Child terms with annotated genes: epidermis (267); skin fibroblast (21); scalp (58)
Aspect: BrendaTissueOBO

Genes annotated directly: confidence 4, UniProtKB-RC (1799):
A2ABN6_HUMAN A2M AAMP AATF ABCA1 ABCB5 ABCF3 ABHD12B ABHD14B ABHD17A ABHD17B ABHD5 ABHD6 ACAD10 ACAD8 ACOT11 ACP5 ACSBG1 ACSF2 ACSM3 ACSM6 ACSS2 ACTB ACTG1 ACTL6A
ACTN1 ACTR3B ACY1 ADAMTS2 ADAT3 ADCK1 ADIPOR1 ADK ADPRS AFAP1L1 AFF4 AGBL5 AGER AGPAT2 AGPAT3 AHCY AHCYL1 AHNAK2 AIG1 AKR7A2 AKTIP ALDH16A1 ALDH3A2 ALDH6A1 ALG11
ALG12 ALG8 ALKBH2 ALOX12 ALOX12B ALOX15B AMDHD2 AMOTL1 AMPD3 ANAPC11 ANAPC7 ANGPTL4 ANGPTL7 ANKIB1 ANKLE2 ANKRD1 ANKRD13B ANKRD46 ANKS6 ANXA5 AP1S2 AP2M1 AP3M1 AP3S2 AP4B1
AP5M1 APEX1 APOBEC3A APOBEC3B APOBEC3G APOD APOO APPBP2 ARF3 ARF4 ARF5 ARF6 ARHGAP28 ARHGDIA ARHGEF11 ARHGEF5 ARL14 ARL14EP ARL3 ARL6IP4 ARL6IP5 ARMC5 ARMC6 ARMC7 ARMC9
ARMCX2 ARMCX3 ARPC1B ARPC2 ARPC3 ARPC5 ASAH1 ASB9 ASCC2 ASCC3 ASCL4 ASH2L ASPRV1 ASPSCR1 ASRGL1 ASTE1 ATAD3A ATG2A ATG2B ATIC ATP10A ATP12A ATP1A1 ATP2C1 ATP5F1E
ATP6V0C ATPAF1 ATXN2L AUP1 AWAT1 AWAT2 B2M B2RA73_HUMAN B3GAT3 B4DF76_HUMAN B4DLE8_HUMAN B4DMQ9_HUMAN B4GALT7 B7Z8C9_HUMAN B9D1 BACE2 BAP1 BAX BBS10 BBX BCAT2 BCDIN3D BCHE BCL2A1 BCL2L13
BDH2 BDKRB1 BGN BHLHE40 BICD1 BICD2 BID BIN3 BIRC7 BLTP1 BMAL1 BMP1 BMPR2 BMS1 BMX BNC1 BNIP3L BOD1L1 BPIFC BPNT2 BRAT1 BRD7 BRD8 BRF1 BTF3
BTG1 BTN3A2 C10orf90 C11orf24 C1orf174 C1QTNF1 C1R C2orf42 C9IZ59_HUMAN CACYBP CADPS CADPS2 CALCOCO2 CALD1 CALML3 CALML5 CALR CALU CAMTA1 CANT1 CANX CAPN10 CAPN2 CAPN3 CAPNS1
CAPS CARD19 CARM1 CARMIL2 CASC3 CASP14 CASP2 CASP7 CAST CAVIN3 CBLC CBR1 CBY1 CC2D1B CCAR1 CCDC50 CCDC77 CCDC80 CCDC85B CCDC86 CCDC9 CCL13 CCL27 CCN1 CCN3
CCNE2 CCPG1 CCT7 CCZ1 CCZ1B CD34 CD44 CD63 CD68 CD99 CDC16 CDC20 CDC25C CDC26 CDC42EP4 CDC42SE1 CDCA2 CDCA4 CDCP1 CDH3 CDK1 CDK11A CDK2AP1 CDKN2A CDKN2B
CEACAM1 CEBPB CELA1 CEMIP CEP104 CEP164 CEP70 CEP97 CERS2 CES2 CFD CFLAR CGGBP1 CHAMP1 CHCHD1 CHCHD3 CHCHD5 CHD1L CHD2 CHD4 CHD7 CHIC2 CHMP2A CHPF CHRM5
CHRNA3 CHRNA6 CHRNA7 CHST12 CIAO1 CIAPIN1 CIB2 CINP CISH CITED1 CLASRP CLCC1 CLCN7 CLDN14 CLDN2 CLDN20 CLINT1 CLIP3 CLSPN CLYBL CMA1 CMC1 CNDP1 CNFN CNOT10
CNOT12 CNOT2 CNP CNPY2 CNTROB COA1 COG4 COG6 COL19A1 COL1A1 COL1A2 COL27A1 COL3A1 COL4A2 COL5A2 COL6A5 COL7A1 COL9A3 COMMD1 COMMD5 COMMD9 COMT COPE COPG1 COPS7A
COPS8 COQ10A COQ3 COQ9 CORO1A CORO2A COX15 COX16 COX5B COX7B2 CPED1 CPLANE2 CPNE3 CPQ CPT2 CREB3 CREB3L2 CREB3L4 CREBL2 CRKL CROT CRYBG3 CSRNP1 CST1 CSTA
CSTF3 CTH CTNNB1 CTNNBL1 CTSA CTSG CTSK CTTNBP2NL CTU2 CUL2 CUL3 CUTC CWF19L1 CXCL1 CXCL10 CXCL11 CXCL8 CXCL9 CXXC1 CXXC5 CYB5D2 CYBRD1 CYC1 CYP2J2 CYP39A1
CYSTM1 CYTH1 DACT3 DAD1 DBT DCAF1 DCAF10 DCAF15 DCAF8 DCD DCTN2 DCTN6 DCUN1D1 DDB1 DDB2 DDR2 DDX11 DDX17 DDX19B DDX27 DDX3X DDX41 DDX50 DDX56 DDX6
DEF8 DEFB1 DEFB103A DEFB103B DEFB4A DEFB4B DENND5A DERA DESI2 DGAT1 DHODH DHRS1 DHRS2 DHRS7 DHRS9 DHX57 DMAP1 DMKN DNAAF10 DNAJA2 DNAJB5 DNAJB6 DNAJC14 DNAJC15 DNAJC16
DNAJC21 DNAJC7 DNAL4 DNASE1L2 DNMT3A DNTTIP2 DOCK10 DOCK5 DPH3 DPH6 DPH7 DPP9 DPYD DRAM1 DROSHA DSC1 DSC2 DSC3 DSG1 DSG4 DSN1 DSP DST DSTYK DTD1
DTWD2 DUSP4 DUSP6 DUSP8 DYNC1I2 DYRK2 DZANK1 DZIP3 E2F1 E2F8 E7EVK2_HUMAN EBNA1BP2 ECHDC1 ECI2 ECM1 EDAR EDARADD EDC4 EDEM1 EDEM2 EDNRB EEF1B2 EEF1D EFCAB7 EFEMP1
EFNB1 EFR3A EIF1AD EIF2AK1 EIF3A EIF3D EIF3K EIF4A3 ELOC ELOVL3 ELOVL5 ELP5 ELP6 EMC9 ENAH ENGASE ENHO ENO1 ENPP1 ENTPD2 ENTPD3 ENTPD6 ENTR1 EPHX1 EPN3
ERAP2 ERBB3 ERBIN ERGIC3 ETV5 EVPL EWSR1 EXD3 EXO1 EXOC1 EXOSC10 EXOSC3 EXOSC4 EXTL1 EZHIP F8WBD0_HUMAN FAAP24 FABP5 FAHD2A FAM120C FAM13B FAM193B FAM76B FANCF FANCI
FARP1 FASTK FASTKD5 FAXC FAXDC2 FBXL3 FBXL6 FBXO33 FBXO9 FBXW5 FCGR2B FCRLA FCRLB FGF11 FGF13 FGFR3 FGGY FIGNL1 FJX1 FKBP3 FLAD1 FLCN FLG2 FLNB FLOT2
FMO4 FNDC3B FOSL1 FOXE1 FOXM1 FOXP4 FRMD5 FRMD6 FTL FTSJ3 FUCA1 FXR2 FYCO1 FZD3 G6PC3 GADD45GIP1 GALC GALE GALM GALNT10 GALT GAS7 GATAD2A GBA1 GBP2
GCAT GCC1 GCFC2 GCN1 GCNT2 GDI1 GDPD2 GFER GFM2 GFOD1 GFOD2 GFUS GGCT GGH GHITM GINS1 GINS3 GIT2 GJB1 GJB3 GJB4 GJB6 GKAP1 GLMP GLRX
GLRX3 GLRX5 GLTP GLUD2 GLYCTK GNB2 GNG2 GNG7 GNPDA1 GON4L GPAA1 GPATCH3 GPATCH8 GPC4 GPI GPR137B GPR143 GPRC5D GRB14 GRB2 GREB1 GSDMC GTF2E2 GTF2H2 GTF2H2C
GTF3C5 GTF3C6 GTPBP10 GTPBP8 GYG1 GYG2 GYS1 H0YGG7_HUMAN H3BML4_HUMAN HAGHL HARS2 HAUS6 HAX1 HDAC3 HDHD3 HEMK2 HENMT1 HERC3 HERPUD1 HEXB HGS HIGD1A HIGD2A HIRIP3 HMG20B
HMGB2 HNRNPA0 HNRNPA1L2 HNRNPAB HNRNPDL HNRNPH1 HNRNPH3 HNRNPL HNRNPU HOXA1 HPF1 HPS6 HR HRH2 HRNR HSD17B14 HSD17B7 HSD3B1 HSP90AB1 HSP90B1 HSPA4 HSPA6 HSPA8 HSPB1 HSPB6
HSPD1 HSPG2 HTATIP2 HTR2B IARS2 IBTK ID1 ID3 IDH2 IDH3G IDI1 IDS IER3 IFFO1 IFI30 IFI35 IFI6 IFIT3 IFNGR2 IFT38 IGF1R IGFBP1 IGFBP3 IKBIP IKBKG
IL15 IL17RE IL1B IL1RAP IL20RB IL23R IL36G IL36RN IL38 IMPA2 ING1 ING5 INKA1 INPP4B INPP5F INSIG1 INSR INTS1 INTS3 INTS7 IP6K2 IPO4 IQCN IRF2 IRF4
ISL1 ISM1 ITFG1 ITGA6 ITGB1 ITGB3 ITGB6 ITPKB IVL JMJD6 JOSD1 JPT2 JTB KAT2A KCNN2 KCNS3 KCTD1 KDELR1 KDELR2 KDM1A KEAP1 KEL KHDRBS3 KIAA0586 KISS1
KLC4 KLF15 KLF2 KLHL7 KLK13 KLK5 KLK7 KPLCE KRABD2 KRT1 KRT10 KRT14 KRT16 KRT19 KRT2 KRT31 KRT32 KRT33A KRT33B KRT34 KRT35 KRT38 KRT39 KRT40 KRT6A
KRT6B KRT6C KRT7 KRT71 KRT73 KRT74 KRT75 KRT79 KRT80 KRT81 KRT83 KRT84 KRTAP1-1 KRTAP1-3 KRTAP1-5 KRTAP10-1 KRTAP10-10 KRTAP10-11 KRTAP10-12 KRTAP10-2 KRTAP10-3 KRTAP10-4 KRTAP10-5 KRTAP10-6 KRTAP10-7
KRTAP10-8 KRTAP10-9 KRTAP11-1 KRTAP12-1 KRTAP12-2 KRTAP12-3 KRTAP12-4 KRTAP13-1 KRTAP13-2 KRTAP13-4 KRTAP15-1 KRTAP17-1 KRTAP19-1 KRTAP19-2 KRTAP19-3 KRTAP19-4 KRTAP19-5 KRTAP19-6 KRTAP19-7 KRTAP19-8 KRTAP2-1 KRTAP2-2 KRTAP2-3 KRTAP2-4 KRTAP20-1
KRTAP20-2 KRTAP20-3 KRTAP20-4 KRTAP21-1 KRTAP21-2 KRTAP22-1 KRTAP22-2 KRTAP24-1 KRTAP25-1 KRTAP26-1 KRTAP27-1 KRTAP3-1 KRTAP3-2 KRTAP3-3 KRTAP4-1 KRTAP4-11 KRTAP4-12 KRTAP4-2 KRTAP4-3 KRTAP4-4 KRTAP4-5 KRTAP4-6 KRTAP4-7 KRTAP4-8 KRTAP4-9
KRTAP5-1 KRTAP5-10 KRTAP5-11 KRTAP5-2 KRTAP5-3 KRTAP5-4 KRTAP5-5 KRTAP5-6 KRTAP5-7 KRTAP5-8 KRTAP5-9 KRTAP6-1 KRTAP6-3 KRTAP8-1 KRTAP9-2 KRTAP9-3 KRTAP9-4 KRTAP9-8 KRTAP9-9 KRTCAP2 KRTCAP3 KTI12 L3HYPDH LAD1 LAMA3
LAMB3 LAMC2 LAMTOR1 LAMTOR4 LASP1 LBR LCE2B LCE3D LCE6A LCMT2 LDAF1 LEF1 LETM1 LGALS1 LGALS3 LGALS4 LGALS7 LGALS7B LGALS8 LIAS LIPK LIPM LIPN LITAF LMF2
LMNA LORICRIN LOX LOXL1 LRCH4 LRP1 LRP11 LRRC57 LRRFIP2 LRRN4CL LRSAM1 LSG1 LTAP1 LTV1 LUC7L2 LXN LYNX1 LYPD3 MAD2L2 MAFF MAGEA1 MAGEA10 MAGEA11 MAGEA2 MAGEA2B
MAGEA3 MAGED1 MAN2B1 MAN2C1 MANEAL MAP2K2 MAP3K6 MAPK9 MAPKAPK3 MARCHF2 MARCHF7 MAT2B MATR3 MBP MC1R MC2R MCFD2 MCM8 ME1 MED17 MED22 MELK MELTF MEOX2 MESD
MFAP1 MFGE8 MFSD12 MGAT5B MIA MIA2 MICU1 MID1 MIDEAS MIEF2 MIF MITF MKRN1 MKRN2 MLANA MLEC MLL4_HUMAN MLLT6 MLPH MLST8 MMP14 MOAP1 MOB3A MORF4L1 MOV10
MOXD1 MPV17 MPV17L2 MPZ MREG MRGBP MRM1 MRM3 MRPL1 MRPL10 MRPL2 MRPL22 MRPL43 MRPL50 MRPL53 MRPL54 MRPS12 MRPS15 MRPS2 MRPS26 MRPS31 MSANTD4 MSI2 MSRB1 MST1R
MTAP MTDH MTG1 MTIF3 MTRF1L MTSS2 MTUS1 MTX3 MUL1 MVK MXRA7 MYDGF MYH7B MYL10 MYL12A MYL12B MYO10 MYO18A MYO1B MYO5A MYSM1 MZF1 NAA11 NAB2 NABP2
NACC1 NACC2 NAGK NAGLU NAMPT NAV1 NAV2 NBL1 NBN NBPF15 NCAPG NCAPH2 NCKIPSD NDN NDOR1 NDUFA13 NDUFAB1 NDUFB10 NDUFB5 NDUFB6 NDUFC1 NDUFS3 NDUFS6 NEDD4L NEIL3
NEK2 NELFCD NELFE NF2 NHEJ1 NIF3L1 NINJ1 NIP7 NKRF NME4 NMRAL1 NMT1 NMT2 NOL4L NOL6 NOL9 NONO NOP16 NOP58 NPM2 NPM3 NPRL2 NPTN NR1H2 NR4A1
NR4A2 NRBF2 NREP NRIP1 NSMCE4A NT5DC1 NT5DC3 NTAN1 NTM NTMT1 NTPCR NUCLEOLIN NUDC NUP133 NUP160 NUP205 NUP35 NUP62 NUP93 NXF2 NXF2B OCA2 OGA OGFOD3 OGFR
OPTN OSBPL10 OSBPL11 OSER1 OTUB1 OTUD5 OVCA2 OXER1 P2RX7 P2RY11 P4HB PA2G4 PABPC4 PABPN1 PACSIN2 PACSIN3 PADI1 PADI2 PADI3 PAGE1 PAIP1 PAM16 PAN3 PARG PARP10
PARVB PATJ PAX3 PCBP1 PCCB PCDHGC3 PCMT1 PCMTD1 PDCD10 PDCD4 PDIA3 PDK1 PDK2 PDK3 PDLIM3 PDLIM5 PDZRN3 PEA15 PEF1 PELO PEMT PEPD PERP PEX3 PFDN2
PGAM1 PGAP6 PGK1 PGM1 PHACTR4 PHAX PHB2 PHF10 PHF12 PHF19 PHIP PHLDA2 PHLDA3 PHTF1 PI3 PI4K2A PI4K2B PIAS4 PICK1 PIGT PIGZ PIH1D1 PITPNB PITPNC1 PKD1L2
PKP1 PLA1A PLAAT4 PLAT PLAUR PLB1 PLCH2 PLCXD1 PLD2 PLEKHB1 PLEKHB2 PLEKHG4 PLEKHG5 PLK2 PLOD1 PLOD2 PLS3 PM20D1 PMVK PNISR PNN PNPLA3 PNPLA5 PNPT1 PNRC1
POLB POLE4 POLH POLR1G POLR2B POLR2D POM121 PON2 POT1 POU2F1 PPAN PPFIBP1 PPHLN1 PPIB PPL PPM1D PPM1G PPME1 PPP1R14B PPP1R14C PPP1R2 PPP1R3B PPP6R1 PPP6R2 PPT2
PRAME PRDX2 PRELID1 PREP PRKCD PRMT5 PRMT9 PRPF38B PRPF40B PRR7 PRRC2C PRSS27 PRSS33 PSAP PSAPL1 PSCA PSEN1 PSMA5 PSMA6 PSMB2 PSMB3 PSMB4 PSMB5 PSMC4 PSMD2
PSMD3 PSMD5 PSMD7 PSMD8 PSME1 PSORS1C2 PSPC1 PSRC1 PTAR1 PTBP1 PTK2 PTK6 PTMA PTPDC1 PTPN23 PTPRA PUSL1 PXDC1 PYCR2 PYGB PYGL QKI QRICH1 R3HDM4 RAB11FIP5
RAB18 RAB23 RAB24 RAB25 RAB27A RAB27B RAB2A RAB2B RAB30 RAB31 RAB38 RAB4A RAB5B RAB6B RAB8A RAB8B RABL3 RAC1 RACK1 RAD51D RADIL RAI14 RALGAPA1 RAMAC RAN
RAP1A RAPGEF1 RARRES1 RARRES2 RASSF4 RBBP4 RBBP9 RBM14-RBM4 RBM28 RBM4 RBMS2 RDH16 REEP5 RENBP RER1 RETREG2 RFC1 RFC5 RGS1 RGS20 RHEB RHOC RHOQ RHOT2 RIDA
RIGI RIPK2 RMI1 RMI2 RMND1 RNASE7 RNASEH2B RNF11 RNF115 RNF31 RNF4 RNF40 RNGTT RNPS1 RO60 RPE RPF2 RPL13A RPL14 RPL15 RPL23A RPL27 RPL3 RPL36 RPL37A
RPL38 RPL7 RPL7A RPL8 RPLP2 RPP14 RPP25 RPP25L RPS10 RPS12 RPS14 RPS15A RPS19BP1 RPS25 RPS27A RPS3 RPS3A RPS6 RPTN RRM2 RRP9 RSU1 RTP4 RUNX3 RUSC2
RXYLT1 S100A1 S100A10 S100A11 S100A13 S100A16 S100A2 S100A7 S100A7A S100A8 S100A9 S100B S1PR5 SAMD9L SAMM50 SAP18 SAR1A SART3 SAT1 SBNO2 SBSN SCAMP2 SCAND1 SCD SCIN
SCRN2 SDR16C5 SEC61G SELENOS SEPHS2 SEPTIN11 SERBP1 SERPINA12 SERPINA3 SERPINA5 SERPINB1 SERPINB13 SERPINB8 SERPINE2 SERPINH1 SF1 SF3B3 SFN SFSWAP SGK1 SGPL1 SH3BGRL3 SH3GLB1 SHQ1 SIL1
SIRPA SIRPB1 SKP1 SLAIN2 SLC20A1 SLC23A2 SLC25A10 SLC25A15 SLC25A17 SLC25A20 SLC25A22 SLC25A33 SLC25A35 SLC25A38 SLC25A44 SLC25A46 SLC29A3 SLC2A12 SLC2A8 SLC35B1 SLC35B4 SLC35D2 SLC35H1 SLC39A9 SLC41A2
SLC45A2 SLC48A1 SLC49A4 SLC52A2 SLC71A2 SLC71A3P SLC7A8 SLC9A4 SLFN11 SLURP1 SMS SMU1 SNAI2 SNAPC1 SNAPC2 SNAPC3 SNRNP200 SNRNP48 SNX11 SNX3 SNX33 SNX4 SNX9 SOCS6 SOX10
SPARC SPATA2 SPATA20 SPCS2 SPECC1 SPESP1 SPHK1 SPINK5 SPINK6 SPINK9 SPIRE2 SPNS1 SPRR1A SPRR1B SPRR2B SPRR2D SPRR2E SPRR2G SPRR3 SPRY2 SQSTM1 SRBD1 SRC SREBF2 SRI
SRM SRP19 SRP68 SRP9 SRSF5 SRSF7 SSR3 SSX1 SSX2B SSX5 ST13 ST3GAL1 ST3GAL5 ST6GAL1 ST6GALNAC2 STARD13 STARD3 STARD7 STAU1 STEAP1 STIP1 STK24 STK35 STOML2 STRA13
STUB1 STX19 STX4 STXBP1 STXBP6 STYX SUGCT SULF2 SULT2B1 SUMO2 SURF1 SWAP70 SYAP1 SYNGR2 SYPL1 TACC3 TAF1A TAF3 TAF7 TAMALIN TAMM41 TAPBPL TAX1BP1 TBC1D17 TBC1D20
TBC1D9B TBX22 TCAF1 TCEA2 TCEAL3 TCEANC TCF19 TCF4 TCF7 TCOF1 TDP2 TEAD2 TECR TENT5A TERF2IP TEX264 TFAP2B TFAP2C TFDP2 TFIP11 TGM1 THAP10 THAP8 THNSL2 THOC7
THRSP TIGD5 TIMM9 TIMP2 TJAP1 TK1 TMCC1 TMED3 TMED9 TMEM106B TMEM106C TMEM147 TMEM14C TMEM161A TMEM167B TMEM171 TMEM185B TMEM192 TMEM208 TMEM237 TMEM248 TMEM263 TMEM44 TMEM45A TMEM69
TMEM79 TMEM9 TMEM91 TMTC4 TMX3 TNFRSF14 TNFRSF6B TNS1 TOMM34 TOMM40 TOMM40L TOMM6 TOMM70 TOP3B TOR1A TP63 TP73 TPD52 TPM3 TPM4 TPRA1 TPST1 TPT1 TRA2B TRAF1
TRAFD1 TRAK2 TRAPPC5 TRAPPC9 TRIM16 TRIM28 TRIM32 TRIM44 TRIM63 TRMT2B TRPM8 TRPV2 TSC22D3 TSC22D4 TSEN2 TSLIG3C TSPAN14 TSPAN3 TSR2 TTC5 TTI2 TUBA1A TUBA1B TUBA1C TUBA3C
TUBA3D TUBB2A TUBB4B TUBG1 TUSC3 TWF2 TWNK TXNDC17 TXNRD2 TYMS TYR TYRO3 TYRP1 TYW2 U2AF2 UAP1L1 UBA2 UBAP2L UBE2A UBE2D1 UBE2M UBE2O UBE2Q1 UBE2S UBE2Z
UBE3A UBE3B UBXN1 UBXN4 UBXN6 UCN2 UFD1 UGDH UGP2 UHMK1 UIMC1 ULBP2 UPP1 UQCC5 UQCRC2 UQCRQ USB1 USP14 USP15 USP19 USP3 USP30 USP36 USP39 USP48
USP54 UTP18 UVSSA VANGL1 VARS2 VASP VAT1 VAV3 VDAC1 VDAC3 VEGFC VEPH1 VEZT VIPAS39 VPS25 VPS26C VPS4A VPS4B VPS50 VPS54 VRK3 WARS1 WDFY1 WDHD1 WDR12
WDR77 WFDC5 WIPF1 WIPI1 WIPI2 WIZ WWC2 XKR8 XPO6 XRCC6 YIPF3 YRDC YTHDC1 YWHAB YWHAH YWHAQ YWHAZ YY1AP1 ZBED3 ZBTB3 ZBTB7B ZBTB8A ZC3H14 ZC3H7A ZC3H8
ZDHHC11 ZDHHC7 ZFAND5 ZFAT ZFYVE21 ZNF180 ZNF200 ZNF211 ZNF266 ZNF274 ZNF280D ZNF281 ZNF3 ZNF343 ZNF394 ZNF419 ZNF426 ZNF45 ZNF48 ZNF485 ZNF503 ZNF513 ZNF561 ZNF577 ZNF598
ZNF608 ZNF609 ZNF610 ZNF622 ZNF638 ZNF644 ZNF655 ZNF668 ZNF684 ZNF697 ZNF703 ZNF705B ZNF705D ZNF740 ZNF747 ZNF781 ZNF830 ZPR1 ZRANB2 ZSCAN12 ZSCAN18 ZSWIM8 ZXDC ZYX
